Set: fgf1
Organism: Homo sapiens
Source: Harmonizome dataset GeneRIF Biological Term Annotations
Set type: biological term
Association: gene-biological term associations from literature-supported statements describing functions of genes
Measurement: association by literature curation
fibroblast growth factor 1 (acidic). The protein encoded by this gene is a member of the fibroblast growth factor (FGF) family. FGF family members possess broad mitogenic and cell survival activities, and are involved in a variety of biological processes, including embryonic development, cell growth, morphogenesis, tissue repair, tumor growth and invasion. This protein functions as a modifier of endothelial cell migration and proliferation, as well as an angiogenic factor. It acts as a mitogen for a variety of mesoderm- and neuroectoderm-derived cells in vitro, thus is thought to be involved in organogenesis. Multiple alternatively spliced variants encoding different isoforms have been described. [provided by RefSeq, Jan 2009] (NCBI Entrez Gene Database, 2246)

Genes (29):
- MMP14 (matrix metallopeptidase 14)
- KPNB1 (karyopherin subunit beta 1)
- FGFR1 (fibroblast growth factor receptor 1)
- ITGAV (integrin subunit alpha V)
- EP300 (EP300 lysine acetyltransferase)
- BRCA2 (BRCA2 DNA repair associated)
- ERBB2 (erb-b2 receptor tyrosine kinase 2)
- FGFR2 (fibroblast growth factor receptor 2)
- S100A13 (S100 calcium binding protein A13)
- CSNK2A1 (casein kinase 2 alpha 1)
- RGS19 (regulator of G protein signaling 19)
- SULF2 (sulfatase 2)
- CSNK2A2 (casein kinase 2 alpha 2)
- LRRC59 (leucine rich repeat containing 59)
- FGF18 (fibroblast growth factor 18)
- FGF1 (fibroblast growth factor 1)
- FGF2 (fibroblast growth factor 2)
- NUCLEOLIN (nucleolin multifunctional protein)
- FGFR4 (fibroblast growth factor receptor 4)
- RFX1 (regulatory factor X1)
- MAPK14 (mitogen-activated protein kinase 14)
- FGFR3 (fibroblast growth factor receptor 3)
- FGF7 (fibroblast growth factor 7)
- CSNK2B (casein kinase 2 beta)
- FGF12 (fibroblast growth factor 12)
- ITGB3 (integrin subunit beta 3)
- HSP90AA1 (heat shock protein 90 alpha family class A member 1)
- KPNA1 (karyopherin subunit alpha 1)
- FGF10 (fibroblast growth factor 10)
